ubiquitin-protein transferase activator activity (GO:0097027)
Rattus norvegicus, miEAA, GO Annotations indirect mature

microRNAs (1):
rno-miR-128-3p
